flunarizine
Rattus norvegicus, DrugCentral

Targets (8):
- Scn2a (sodium voltage-gated channel alpha subunit 2): pIC50 6.31; ion channel
- Htr1a (5-hydroxytryptamine receptor 1A): pIC50 5.37; gpcr
- Adra1a (adrenoceptor alpha 1A): pIC50 5.96; gpcr
- Scn3a (sodium voltage-gated channel alpha subunit 3): pKi 7.28; ion channel
- Adra1b (adrenoceptor alpha 1B): pKi 6.218; gpcr
- Pgrmc1 (progesterone receptor membrane component 1): pKi 7.42; membrane receptor
- Drd2 (dopamine receptor D2): pIC50 6.64; gpcr
- Scn1a (sodium voltage-gated channel alpha subunit 1): pKi 7.28; ion channel
